# leading strand elongation

Organism: Drosophila melanogaster
Source: Gene Ontology annotations
Aspect: biological process
Evidence codes: IBA biological aspect of ancestor; ISS sequence or structural similarity

The process in which an existing DNA strand is extended continuously in a 5' to 3' direction by activities including the addition of nucleotides to the 3' end of the strand, complementary to an existing template, as part of DNA replication. Leading strand elongation proceeds in the same direction as the replication fork.

Genes annotated directly (3):
- RfC38 (Replication factor C 38kD subunit): involved in, ISS
- RfC3 (Replication factor C subunit 3): involved in, ISS
- RfC4 (Replication factor C subunit 4): involved in, ISS

Genes annotated directly: involved in, IBA (5):
Chrac-14, PCNA, PCNA2, PolA1, PolE1

Identifier: GO:0006272
Parent terms: is a DNA strand elongation involved in DNA replication
